PD070507
Homo sapiens, Probes & Drugs

Targets (7):
- CHRNA2 (cholinergic receptor nicotinic alpha 2 subunit): biochemical pActivity 10.4
- CHRNA3 (cholinergic receptor nicotinic alpha 3 subunit): biochemical pActivity 5.68
- CHRNA4 (cholinergic receptor nicotinic alpha 4 subunit): biochemical pActivity 7.52
- CHRNA6 (cholinergic receptor nicotinic alpha 6 subunit): cellular pActivity 7.86
- CHRNB2 (cholinergic receptor nicotinic beta 2 subunit): biochemical pActivity 10.4
- CHRNB3 (cholinergic receptor nicotinic beta 3 subunit): cellular pActivity 7.86
- CHRNB4 (cholinergic receptor nicotinic beta 4 subunit): biochemical pActivity 5.68
